Organism: Homo sapiens
Source: DSigDB
Evidence: ChEMBL activity

Targets (1):
- TSHR (thyroid stimulating hormone receptor): Potency 15848.9 nM

Compound: 1,3-Di-o-tolylguanidine
